# GOBP_NEGATIVE_REGULATION_OF_CELL_MATRIX_ADHESION

Organism: Mus musculus
Source: MSigDB 2026.2.Mm, GO biological process

negative regulation of cell-matrix adhesion

Members (43):
- Acer2 (alkaline ceramidase 2)
- Acvrl1 (activin A receptor, type II-like 1)
- Adam15 (ADAM metallopeptidase domain 15)
- Ajap1 (adherens junction associated protein 1)
- Apod (apolipoprotein D)
- Arhgap6 (Rho GTPase activating protein 6)
- Bcl6 (B cell leukemia/lymphoma 6)
- Capn2 (calpain 2)
- Cask (calcium/calmodulin dependent serine protein kinase)
- Cdkn2a (cyclin dependent kinase inhibitor 2A)
- Clasp2 (CLIP associating protein 2)
- Coro1c (coronin, actin binding protein 1C)
- Cul5 (cullin 5)
- Dlc1 (deleted in liver cancer 1)
- Dmtn (dematin actin binding protein)
- Dusp22 (dual specificity phosphatase 22)
- Enpp2 (ectonucleotide pyrophosphatase/phosphodiesterase 2)
- Fam107a (family with sequence similarity 107, member A)
- Gdpd2 (glycerophosphodiester phosphodiesterase domain containing 2)
- Hoxa7 (homeobox A7)
- Itgb1bp1 (integrin beta 1 binding protein 1)
- Jag1 (jagged 1)
- Lrp1 (low density lipoprotein receptor-related protein 1)
- Mmp12 (matrix metallopeptidase 12)
- Mmp14 (matrix metallopeptidase 14 (membrane-inserted))
- Muc4 (mucin 4)
- Myoc (myocilin)
- Nexmif (neurite extension and migration factor)
- Nf1 (neurofibromin 1)
- Phldb2 (pleckstrin homology like domain, family B, member 2)
- Pik3r1 (phosphoinositide-3-kinase regulatory subunit 1)
- Plet1 (placenta expressed transcript 1)
- Postn (periostin, osteoblast specific factor)
- Pten (phosphatase and tensin homolog)
- Rab40c (Rab40C, member RAS oncogene family)
- Rasa1 (RAS p21 protein activator 1)
- Rcc2 (regulator of chromosome condensation 2)
- Rnf7 (ring finger protein 7)
- Rnf7l (ring finger protein 7 like)
- Sema3e (sema domain, immunoglobulin domain (Ig), short basic domain, secreted, (semaphorin) 3E)
- Serpine1 (serine (or cysteine) peptidase inhibitor, clade E, member 1)
- Src (src proto-oncogene, non-receptor tyrosine kinase)
- Thbs1 (thrombospondin 1)

Exact source: GO:0001953
